Disease: focal epilepsy
Species: Homo sapiens
Database: Rat Genome Database disease ontology annotations
Description: An epilepsy that is characterized by seizures that are preceded by an isolated disturbance of a cerebral function and arise from an epileptic focus, a small portion of the brain that serves as the irritant driving the epileptic response.
Identifier: DOID:2234
Synonyms: abdominal epilepsy; amygdalo-hippocampal epilepsies; Amygdalo-Hippocampal Epilepsy; benign occipital epilepsies; Benign Occipital Epilepsy; Childhood Benign Focal Epilepsy
Parent terms: is a epilepsy
Child terms with annotated genes: familial focal epilepsy with variable foci (9); complex partial epilepsy (1); partial motor epilepsy (21); temporal lobe epilepsy (91); benign epilepsy with centrotemporal spikes (12); frontal lobe epilepsy (20); Focal epilepsy with speech disorder and with or without impaired intellectual development (4)
Evidence codes: EXP inferred from experiment; IAGP association of genotype and phenotype; IEA electronic annotation; ISO sequence orthology

Genes annotated directly (127):
- ACSL4 (acyl-CoA synthetase long chain family member 4): IAGP from ClinVar PMID:25741868
- AFG3L2 (AFG3 like matrix AAA peptidase subunit 2): IAGP from ClinVar PMID:25741868
- ALG1 (ALG1 chitobiosyldiphosphodolichol beta-mannosyltransferase): IAGP from ClinVar PMID:17576681; IAGP from ClinVar PMID:25741868
- ANKRD11 (ankyrin repeat domain 11): IAGP from ClinVar PMID:21782149
- ARFGEF1 (ARF guanine nucleotide exchange factor 1): IAGP from ClinVar PMID:25741868
- ARID1A (AT-rich interaction domain 1A): IAGP from ClinVar PMID:25741868
- ASPM (assembly factor for spindle microtubules): IAGP from ClinVar PMID:19028728; IAGP from ClinVar PMID:25741868
- ATP1A3 (ATPase Na+/K+ transporting subunit alpha 3): IAGP from ClinVar PMID:15260953
- BAP1 (BRCA1 associated deubiquitinase 1): IAGP from ClinVar PMID:25741868
- BDNF (brain derived neurotrophic factor): IEA from GAD PMID:15118671
- BRSK1 (BR serine/threonine kinase 1): IAGP from ClinVar PMID:25741868
- BSN (bassoon presynaptic cytomatrix protein): IAGP from ClinVar PMID:25741868
- CACNA1A (calcium voltage-gated channel subunit alpha1 A): IAGP from ClinVar PMID:16325861; IAGP from ClinVar PMID:25741868
- CACNA1D (calcium voltage-gated channel subunit alpha1 D): IAGP from ClinVar PMID:25741868
- CACNA1H (calcium voltage-gated channel subunit alpha1 H): IAGP from ClinVar PMID:25741868
- CAMK2A (calcium/calmodulin dependent protein kinase II alpha): IAGP from ClinVar PMID:25741868
- CAMTA1 (calmodulin binding transcription activator 1): IAGP from ClinVar PMID:25741868
- CC2D1A (coiled-coil and C2 domain containing 1A): IAGP from ClinVar PMID:25741868
- CCDC88C (coiled-coil and HOOK domain protein 88C): IAGP from ClinVar PMID:18414213; IAGP from ClinVar PMID:25062847
- CDKL5 (cyclin dependent kinase like 5): IAGP from ClinVar PMID:25741868
- CHRNA4 (cholinergic receptor nicotinic alpha 4 subunit): IAGP from ClinVar PMID:25741868
- CLCN4 (Cl-/H+ antiporter 4): IAGP from ClinVar; IAGP from ClinVar PMID:23647072; IAGP from ClinVar PMID:25741868
- CLTC (clathrin heavy chain): IAGP from ClinVar PMID:25741868
- CNR1 (cannabinoid receptor 1): ISO PMID:19595742
- CNTNAP2 (contactin associated protein 2): IAGP from ClinVar PMID:25741868
- COL1A2 (collagen type I alpha 2 chain): IAGP from ClinVar PMID:25741868
- COL4A1 (collagen type IV alpha 1 chain): IAGP from ClinVar PMID:25741868
- CPS1 (carbamoyl-phosphate synthase 1): IAGP from ClinVar PMID:25741868
- CPT2 (carnitine palmitoyltransferase 2): IAGP from ClinVar PMID:12673791
- CRELD1 (CRELD disulfide isomerase 1): IAGP from ClinVar PMID:25741868
- CSNK2B (casein kinase 2 beta): IAGP from ClinVar PMID:25741868
- CTNNA1 (catenin alpha 1): IAGP from ClinVar PMID:25741868
- DCX (doublecortin): IAGP from ClinVar; IAGP from ClinVar PMID:11468322
- DEPDC5 (DEP domain containing 5, GATOR1 subcomplex subunit): IAGP from ClinVar PMID:23542697; IAGP from ClinVar PMID:25741868
- DNM1L (dynamin 1L): IAGP from ClinVar PMID:20696759
- EEF1A2 (eukaryotic translation elongation factor 1 alpha 2): IAGP from ClinVar PMID:25741868
- EIF2AK2 (eukaryotic translation initiation factor 2 alpha kinase 2): IAGP from ClinVar PMID:25741868
- EPG5 (ectopic P-granules 5 autophagy tethering factor): IAGP from ClinVar PMID:25741868
- EYA1 (EYA transcriptional coactivator and phosphatase 1): IAGP from ClinVar PMID:10464653
- F8 (coagulation factor VIII): IAGP from ClinVar PMID:21883705
- FGFR2 (fibroblast growth factor receptor 2): IAGP from ClinVar PMID:10067911
- FOXP1 (forkhead box P1): IAGP from ClinVar PMID:25741868
- GABRB2 (gamma-aminobutyric acid type A receptor subunit beta2): IAGP from ClinVar PMID:25741868
- GABRG2 (gamma-aminobutyric acid type A receptor subunit gamma2): IAGP from ClinVar PMID:23708187
- GLDC (glycine decarboxylase): IAGP from ClinVar PMID:10873393
- GNAS (GNAS complex locus): IAGP from ClinVar PMID:25741868
- GRIA3 (glutamate ionotropic receptor AMPA type subunit 3): IAGP from ClinVar PMID:25741868
- HECTD1 (HECT domain E3 ubiquitin protein ligase 1): IAGP from ClinVar PMID:25741868
- HEXB (hexosaminidase subunit beta): IAGP from ClinVar PMID:25741868
- HNF1A (HNF1 homeobox A): IAGP from ClinVar PMID:11272211
- IQSEC2 (IQ motif and Sec7 domain ArfGEF 2): IAGP from ClinVar PMID:25741868
- KCNA1 (potassium voltage-gated channel subfamily A member 1): IAGP from ClinVar PMID:25741868
- KCNA3 (potassium voltage-gated channel subfamily A member 3): IAGP from ClinVar PMID:25741868
- KCND3 (potassium voltage-gated channel subfamily D member 3): IAGP from ClinVar PMID:22457051
- KCNH1 (potassium voltage-gated channel subfamily H member 1): IAGP from ClinVar PMID:23020937; IAGP from ClinVar PMID:25741868
- KCNQ2 (potassium voltage-gated channel subfamily Q member 2): IAGP from ClinVar PMID:23934111; IAGP from ClinVar PMID:25741868; IAGP from ClinVar PMID:25982755
- KCNT1 (potassium sodium-activated channel subfamily T member 1): EXP from CTD PMID:23086397
- KDM4B (lysine demethylase 4B): IAGP from ClinVar PMID:33232677
- KDM5C (lysine demethylase 5C): IAGP from ClinVar; IAGP from ClinVar PMID:25741868
- KDM6B (lysine demethylase 6B): IAGP from ClinVar PMID:25741868
- KIAA0586 (KIAA0586): IAGP from ClinVar PMID:25741868
- KIF1A (kinesin family member 1A): IAGP from ClinVar PMID:25265257
- KIF7 (kinesin family member 7): IAGP from ClinVar PMID:25741868
- L1CAM (L1 cell adhesion molecule): IAGP from ClinVar PMID:10797421
- MC4R (melanocortin 4 receptor): IAGP from ClinVar PMID:10199800
- MECP2 (methyl-CpG binding protein 2): IAGP from ClinVar PMID:11055898; IAGP from ClinVar PMID:11309367; IAGP from ClinVar PMID:25741868
- MED12 (mediator complex subunit 12): IAGP from ClinVar PMID:25741868
- MEF2C (myocyte enhancer factor 2C): IAGP from ClinVar PMID:25741868
- MMP9 (matrix metallopeptidase 9): ISO PMID:20303372
- MT-TK (mitochondrially encoded tRNA lysine): IAGP from ClinVar PMID:12784281
- MT-TS1 (mitochondrially encoded tRNA serine 1 (UCN)): IAGP from ClinVar PMID:10094190
- MYCN (MYCN proto-oncogene, bHLH transcription factor): IAGP from ClinVar PMID:25741868
- NAA15 (N-alpha-acetyltransferase 15, NatA auxiliary subunit): IAGP from ClinVar; IAGP from ClinVar PMID:25741868
- NF1 (neurofibromin 1): IAGP from ClinVar PMID:10336779
- NPRL3 (NPR3 like, GATOR1 complex subunit): IAGP from ClinVar PMID:25741868
- NRAS (NRAS proto-oncogene, GTPase): IAGP from ClinVar PMID:25741868
- NUS1 (NUS1 dehydrodolichyl diphosphate synthase subunit): IAGP from ClinVar PMID:25741868
- OPA1 (OPA1 mitochondrial dynamin like GTPase): IAGP from ClinVar PMID:17722006
- OSBPL7 (oxysterol binding protein like 7): IAGP from ClinVar PMID:25741868
- PAFAH1B1 (platelet activating factor acetylhydrolase 1b regulatory subunit 1): IAGP from ClinVar PMID:25741868
- PALB2 (partner and localizer of BRCA2): IAGP from ClinVar PMID:17200668
- PEX6 (peroxisomal biogenesis factor 6): IAGP from ClinVar PMID:15542397
- PGAP2 (post-GPI attachment to proteins 2): IAGP from ClinVar PMID:25741868
- PIGT (phosphatidylinositol glycan anchor biosynthesis class T): IAGP from ClinVar PMID:24906948
- PIK3R2 (phosphoinositide-3-kinase regulatory subunit 2): IAGP from ClinVar PMID:25741868
- PKD1 (polycystin 1, transient receptor potential channel interacting): IAGP from ClinVar PMID:17574468
- POLG (DNA polymerase gamma, catalytic subunit): IAGP from ClinVar PMID:11431686
- PPRC1 (PPARG related coactivator 1): IAGP from ClinVar PMID:25741868
- PTEN (phosphatase and tensin homolog): IAGP from ClinVar PMID:10555148
- PURA (purine rich element binding protein A): IAGP from ClinVar PMID:25741868
- RLIM (ring finger protein, LIM domain interacting): IAGP from ClinVar PMID:25741868
- ROGDI (rogdi atypical leucine zipper): IAGP from ClinVar PMID:22424600
- SACS (sacsin molecular chaperone): IAGP from ClinVar PMID:18465152
- SCN2A (sodium voltage-gated channel alpha subunit 2): IAGP from ClinVar; IAGP from ClinVar PMID:23708187; IAGP from ClinVar PMID:23935176; 2 more
- SCN8A (sodium voltage-gated channel alpha subunit 8): IAGP from ClinVar PMID:18414213; IAGP from ClinVar PMID:25741868
- SERPINA1 (serpin family A member 1): IAGP from ClinVar PMID:10194472
- SETD5 (SET domain containing 5): IAGP from ClinVar PMID:25741868
- SF1 (splicing factor 1): IAGP from ClinVar PMID:25741868
- SLC20A2 (solute carrier family 20 member 2): IAGP from ClinVar PMID:25741868
- SLC2A1 (solute carrier family 2 member 1): IAGP from ClinVar PMID:15622525; IAGP from ClinVar PMID:20221955
- SLC35A2 (solute carrier family 35 member A2): IAGP from ClinVar PMID:25741868
- SLC6A1 (solute carrier family 6 member 1): IAGP from ClinVar PMID:25741868
- SLC6A8 (solute carrier family 6 member 8): IAGP from ClinVar PMID:15154114; IAGP from ClinVar PMID:21660517
- SNAP25 (synaptosome associated protein 25): IAGP from ClinVar PMID:25741868
- SNW1 (SNW domain containing 1): IAGP from ClinVar PMID:25741868
- SOS1 (SOS Ras/Rac guanine nucleotide exchange factor 1): IAGP from ClinVar PMID:17143282
- SOX5 (SRY-box transcription factor 5): IAGP from ClinVar PMID:25741868
- STX1A (syntaxin 1A): IAGP from ClinVar PMID:25741868
- STXBP1 (syntaxin binding protein 1): IAGP from ClinVar PMID:23858467
- SZT2 (SZT2 subunit of KICSTOR complex): IAGP from ClinVar PMID:23932106; IAGP from ClinVar PMID:25741868
- TAF1 (TATA-box binding protein associated factor 1): IAGP from ClinVar PMID:25741868
- TBCD (tubulin folding cofactor D): IAGP from ClinVar PMID:25741868
- TICAM1 (TIR domain containing adaptor molecule 1): IAGP from ClinVar PMID:25741868
- TLK2 (tousled like kinase 2): IAGP from ClinVar PMID:25741868
- TP53 (tumor protein p53): IAGP from ClinVar PMID:11429705
- TSC1 (TSC complex subunit 1): IAGP from ClinVar PMID:25741868
- TSC2 (TSC complex subunit 2): IAGP from ClinVar PMID:21520333; IAGP from ClinVar PMID:22903760
- TTN (titin): IAGP from ClinVar PMID:25741868
- TUBA1A (tubulin alpha 1a): IAGP from ClinVar PMID:20466733
- TUBB (tubulin beta class I): IAGP from ClinVar PMID:25741868
- TUBB2B (tubulin beta 2B class IIb): IAGP from ClinVar PMID:25741868
- TUBB3 (tubulin beta 3 class III): IAGP from ClinVar PMID:25741868
- UGP2 (UDP-glucose pyrophosphorylase 2): IAGP from ClinVar PMID:25741868
- VPS13B (vacuolar protein sorting 13 homolog B): IAGP from ClinVar PMID:15141358; IAGP from ClinVar PMID:25741868
- VWF (von Willebrand factor): IAGP from ClinVar PMID:12649144
- WDR62 (WD repeat domain 62): IAGP from ClinVar PMID:25741868
- ZMYND8 (zinc finger MYND-type containing 8): IAGP from ClinVar PMID:25741868

Genes annotated directly: IAGP from ClinVar (5):
- NID1 (nidogen 1)
- RAD54L2 (RAD54 like 2)
- PCDH19 (protocadherin 19)
- AFF2 (ALF transcription elongation factor 2)
- ATRX (ATRX chromatin remodeler)

Further genes annotated to more specific terms (114):
- YWHAQ (tyrosine 3-monooxygenase/tryptophan 5-monooxygenase activation protein theta)
- PRIMA1 (proline rich membrane anchor 1)
- ASH1L (ASH1 like histone lysine methyltransferase)
- SLC12A5 (solute carrier family 12 member 5)
- CRH (corticotropin releasing hormone)
- LGI1 (leucine rich glioma inactivated 1)
- NEXMIF (neurite extension and migration factor)
- GRIK5 (glutamate ionotropic receptor kainate type subunit 5)
- SCN1A (sodium voltage-gated channel alpha subunit 1)
- SRPX2 (sushi repeat containing protein X-linked 2)
- ABCB1 (ATP binding cassette subfamily B member 1)
- MAPT (microtubule associated protein tau)
- NSDHL (NAD(P) dependent 3-beta-hydroxysteroid dehydrogenase NSDHL)
- CYFIP1 (cytoplasmic FMR1 interacting protein 1)
- VEGFA (vascular endothelial growth factor A)
- CRHBP (corticotropin releasing hormone binding protein)
- HDAC2 (histone deacetylase 2)
- HOMER1 (homer scaffold protein 1)
- AZGP1 (alpha-2-glycoprotein 1, zinc-binding)
- GABRA1 (gamma-aminobutyric acid type A receptor subunit alpha1)
- TBC1D24 (TBC1 domain family member 24)
- SLIT2 (slit guidance ligand 2)
- KDR (kinase insert domain receptor)
- P2RX4 (purinergic receptor P2X 4)
- CASP2 (caspase 2)
- HBA-LCR
- MBP (myelin basic protein)
- HOMER2 (homer scaffold protein 2)
- KCTD13 (potassium channel tetramerization domain containing 13)
- SLC1A1 (solute carrier family 1 member 1)
- CPA6 (carboxypeptidase A6)
- VDAC2 (voltage dependent anion channel 2)
- SMARCA2 (SWI/SNF related BAF chromatin remodeling complex subunit ATPase 2)
- ADK (adenosine kinase)
- NPY2R (neuropeptide Y receptor Y2)
- OPLAH (5-oxoprolinase, ATP-hydrolysing)
- ARHGAP33 (Rho GTPase activating protein 33)
- AVP (arginine vasopressin)
- GAL (galanin and GMAP prepropeptide)
- NPRL2 (NPR2 like, GATOR1 complex subunit)
- BDKRB2 (bradykinin receptor B2)
- KCNC4 (potassium voltage-gated channel subfamily C member 4)
- GLUL (glutamate-ammonia ligase)
- FOXO3 (forkhead box O3)
- GRM2 (glutamate metabotropic receptor 2)
- SPAG1 (sperm associated antigen 1)
- CAPRIN1 (cell cycle associated protein 1)
- MTOR (mechanistic target of rapamycin kinase)
- RELN (reelin)
- MICAL1 (microtubule associated monooxygenase, calponin and LIM domain containing 1)
- CLCN2 (chloride voltage-gated channel 2)
- RASGRF1 (Ras protein specific guanine nucleotide releasing factor 1)
- AGT (angiotensinogen)
- NTRK2 (neurotrophic receptor tyrosine kinase 2)
- GRM5 (glutamate metabotropic receptor 5)
- GRM1 (glutamate metabotropic receptor 1)
- NOS1 (nitric oxide synthase 1)
- KCNQ3 (potassium voltage-gated channel subfamily Q member 3)
- YWHAZ (tyrosine 3-monooxygenase/tryptophan 5-monooxygenase activation protein zeta)
- TEK (TEK receptor tyrosine kinase)
- NPY1R (neuropeptide Y receptor Y1)
- P2RX7 (purinergic receptor P2X 7)
- CACNA1E (calcium voltage-gated channel subunit alpha1 E)
- CABP1 (calcium binding protein 1)
- KCNN4 (potassium calcium-activated channel subfamily N member 4)
- GRIN2B (glutamate ionotropic receptor NMDA type subunit 2B)
- DLG4 (discs large MAGUK scaffold protein 4)
- VDR (vitamin D receptor)
- GRM4 (glutamate metabotropic receptor 4)
- SPTAN1 (spectrin alpha, non-erythrocytic 1)
- ITSN2 (intersectin 2)
- MED27 (mediator complex subunit 27)
- DBN1 (drebrin 1)
- GDNF (glial cell derived neurotrophic factor)
- AK2 (adenylate kinase 2)
- CDC42 (cell division cycle 42)
- CLCNKB (chloride voltage-gated channel Kb)
- KCNAB1 (potassium voltage-gated channel subfamily A regulatory beta subunit 1)
- CHRNA2 (cholinergic receptor nicotinic alpha 2 subunit)
- MAP2 (microtubule associated protein 2)
- CHRNB2 (cholinergic receptor nicotinic beta 2 subunit)
- PTPRZ1 (protein tyrosine phosphatase receptor type Z1)
- BDKRB1 (bradykinin receptor B1)
- MT-CO3 (mitochondrially encoded cytochrome c oxidase III)
- DTNBP1 (dystrobrevin binding protein 1)
- PGF (placental growth factor)
- NAPA (NSF attachment protein alpha)
- NPY (neuropeptide Y)
- AQP4 (aquaporin 4)
- SLC32A1 (solute carrier family 32 member 1)
- ACTB (actin beta)
- RGMA (repulsive guidance molecule BMP co-receptor a)
- GRM3 (glutamate metabotropic receptor 3)
- SCN3A (sodium voltage-gated channel alpha subunit 3)
- ANO4 (anoctamin 4)
- NMNAT1 (nicotinamide nucleotide adenylyltransferase 1)
- FOS (Fos proto-oncogene, AP-1 transcription factor subunit)
- HCN1 (hyperpolarization activated cyclic nucleotide gated potassium channel 1)
- MT-ND1 (mitochondrially encoded NADH dehydrogenase 1)
- FYN (FYN proto-oncogene, Src family tyrosine kinase)
- CXCR4 (C-X-C motif chemokine receptor 4)
- ADD1 (adducin 1)
- SLC4A10 (solute carrier family 4 member 10)
- APP (amyloid beta precursor protein)
- NPR2 (natriuretic peptide receptor 2)
- PDYN (prodynorphin)
- TRPV1 (transient receptor potential cation channel subfamily V member 1)
- SLC12A2 (solute carrier family 12 member 2)
- SHH (sonic hedgehog signaling molecule)
- GRIN2A (glutamate ionotropic receptor NMDA type subunit 2A)
- CHD2 (chromodomain helicase DNA binding protein 2)
- NSF (N-ethylmaleimide sensitive factor, vesicle fusing ATPase)
- GLUD1 (glutamate dehydrogenase 1)
- PRICKLE1 (prickle planar cell polarity protein 1)
